Term: laryngeal squamous cell carcinoma cell
Species: Homo sapiens
Database: TISSUES (Jensen lab), knowledge channel; confidence from 1 to 5
Identifier: BTO:0003936
Parent terms: is a squamous cell carcinoma cell; is a laryngeal cancer cell
Aspect: BrendaTissueOBO

Genes annotated directly (3):
- MYCT1 (MYC target 1): confidence 4, UniProtKB-RC
- TAF1 (TATA-box binding protein associated factor 1): confidence 4, UniProtKB-RC
- CDH26 (cadherin 26): confidence 4, UniProtKB-RC
